# foxa2

Organism: Homo sapiens
Source: Harmonizome dataset GeneRIF Biological Term Annotations
Set type: biological term
Association: gene-biological term associations from literature-supported statements describing functions of genes
Measurement: association by literature curation

forkhead box A2. This gene encodes a member of the forkhead class of DNA-binding proteins. These hepatocyte nuclear factors are transcriptional activators for liver-specific genes such as albumin and transthyretin, and they also interact with chromatin. Similar family members in mice have roles in the regulation of metabolism and in the differentiation of the pancreas and liver. This gene has been linked to sporadic cases of maturity-onset diabetes of the young. Transcript variants encoding different isoforms have been identified for this gene. [provided by RefSeq, Oct 2008] (NCBI Entrez Gene Database, 3170)

Genes (32):
FOXA2, CXCR4, MMP7, FOXO1, EGFR, BIRC2, VEGFA, SOX14, RPL21P7, HHEX, FAM241A, MAFA, G6PC2, DIO1, GFER, ONECUT1, AQP3, TCF7L2, TNF, INS, MMP9, FOXA1, PPARG, NR4A2, PI3,
FTO, CTNNB1, CHUK, APOM, SIRT1, THADA, NEUROG3
